regulation of signal transduction
Saccharomyces cerevisiae S288C, Gene Ontology annotations

Any process that modulates the frequency, rate or extent of signal transduction.

Identifier: GO:0009966
Parent terms: is a regulation of cell communication; is a regulation of signaling; is a regulation of response to stimulus
Regulates: regulates signal transduction
Child terms with annotated genes: regulation of G protein-coupled receptor signaling pathway (4); positive regulation of signal transduction (46); negative regulation of signal transduction (56); regulation of signaling receptor activity (1); regulation of intracellular signal transduction (143); regulation of glucose mediated signaling pathway (4); regulation of apoptotic signaling pathway (1)
Aspect: biological process
Evidence codes: IBA biological aspect of ancestor; IEA electronic annotation; IMP mutant phenotype

Genes annotated directly (3):
- FRQ1 (frequenin): involved in, IMP PMID:12477731; IBA
- GLC8 (PP1-complex regulatory subunit GLC8): involved in, IEA
- TAP42 (Tap42p): involved in, IEA

Genes annotated directly: involved in, IBA (5):
- SAP190 (Sap190p)
- SAP4 (Sap4p)
- SAP185 (Sap185p)
- FAR8 (Far8p)
- SAP155 (Sap155p)

Further genes annotated to more specific terms (148):
- ACK1 (Ack1p)
- AIT1 (Ait1p)
- AKR1 (palmitoyltransferase AKR1)
- ASA1 (Asa1p)
- ASC1 (40S ribosomal protein RACK1 ASC1)
- ASF1 (nucleosome assembly factor ASF1)
- BAG7 (GTPase-activating protein BAG7)
- BCY1 (cAMP-dependent protein kinase regulatory subunit BCY1)
- BEM1 (phosphatidylinositol-3-phosphate-binding protein BEM1)
- BEM2 (GTPase-activating protein BEM2)
- BEM3 (GTPase-activating protein BEM3)
- BFA1 (Bfa1p)
- BIR1 (survivin)
- BUB2 (Bub2p)
- BUD2 (GTPase-activating protein BUD2)
- CDC24 (Rho family guanine nucleotide exchange factor CDC24)
- CDC28 (cyclin-dependent serine/threonine-protein kinase CDC28)
- CDC37 (Hsp90 co-chaperone CDC37)
- CDC5 (polo kinase CDC5)
- CDC55 (protein phosphatase 2A regulatory subunit CDC55)
- CDC60 (leucine--tRNA ligase CDC60)
- CDH1 (Cdh1p)
- CLA4 (serine/threonine protein kinase CLA4)
- CMR1 (Cmr1p)
- CYR1 (adenylate cyclase)
- DCR2 (phosphoprotein phosphatase)
- DSE1 (Dse1p)
- EGO2 (Ego2p)
- ERV14 (cornichon family protein)
- ETT1 (Ett1p)
- FAR10 (Far10p)
- FAR11 (Far11p)
- FAR3 (Far3p)
- FAR7 (Far7p)
- FIN1 (Fin1p)
- FMP45 (Fmp45p)
- FUS3 (mitogen-activated serine/threonine-protein kinase FUS3)
- GEA1 (Arf family guanine nucleotide exchange factor GEA1)
- GEA2 (Arf family guanine nucleotide exchange factor GEA2)
- GPB1 (Gpb1p)
- GPB2 (Gpb2p)
- GTR1 (Rag GTPase GTR1)
- GTR2 (Gtr2p)
- HOS2 (histone deacetylase HOS2)
- HSF1 (stress-responsive transcription factor HSF1)
- HXK2 (hexokinase 2)
- IML1 (GTPase-activating protein IML1)
- INO80 (chromatin-remodeling ATPase INO80)
- IPL1 (aurora kinase)
- IRA1 (GTPase-activating protein IRA1)
- IRA2 (Ras GTPase activating protein IRA2)
- ISC1 (inositol phosphosphingolipid phospholipase)
- ISW1 (chromatin-remodeling ATPase ISW1)
- KIN1 (serine/threonine protein kinase KIN1)
- KIN2 (serine/threonine protein kinase KIN2)
- KRE28 (Kre28p)
- LRG1 (GTPase-activating protein LRG1)
- LST4 (Lst4p)
- LST7 (Lst7p)
- MAD1 (coiled-coil domain-containing protein MAD1)
- MEH1 (Meh1p)
- MID2 (Mid2p)
- MND2 (Mnd2p)
- MNL1 (alpha-1,2-mannosidase MNL1)
- MSG5 (tyrosine/serine/threonine protein phosphatase MSG5)
- MTC5 (Mtc5p)
- NBL1 (borealin)
- NBP2 (adaptor protein NBP2)
- NPR2 (nitrogen permease regulating protein NPR2)
- NPR3 (Npr3p)
- PBP1 (Pbp1p)
- PDE1 (3',5'-cyclic-nucleotide phosphodiesterase PDE1)
- PDE2 (3',5'-cyclic-nucleotide phosphodiesterase PDE2)
- PDI1 (protein disulfide isomerase PDI1)
- PHO80 (Pho80p)
- PHO85 (cyclin-dependent serine/threonine-protein kinase PHO85)
- PIB2 (Pib2p)
- PMA1 (H(+)-exporting P2-type ATPase PMA1)
- PMT1 (dolichyl-phosphate-mannose-protein mannosyltransferase PMT1)
- PMT2 (dolichyl-phosphate-mannose-protein mannosyltransferase PMT2)
- PMT3 (dolichyl-phosphate-mannose-protein mannosyltransferase PMT3)
- PMT4 (dolichyl-phosphate-mannose-protein mannosyltransferase)
- PMT5 (putative dolichyl-phosphate-mannose-protein mannosyltransferase PMT5)
- PPG1 (putative serine/threonine-protein kinase PPG1)
- PPH21 (phosphoprotein phosphatase 2A catalytic subunit PPH21)
- PPH22 (phosphoprotein phosphatase 2A catalytic subunit PPH22)
- PPH3 (phosphoprotein phosphatase PP4 catalytic subunit PPH3)
- PPQ1 (protein-serine/threonine phosphatase)
- PSR1 (phosphatase)
- PSR2 (putative phosphatase)
- PSY2 (Psy2p)
- PSY4 (Psy4p)
- PTC1 (type 2C protein phosphatase PTC1)
- PTC2 (type 2C protein phosphatase PTC2)
- PTC3 (type 2C protein phosphatase PTC3)
- PTP2 (tyrosine protein phosphatase PTP2)
- PTP3 (tyrosine protein phosphatase PTP3)
- PXL1 (Pxl1p)
- RAD53 (serine/threonine/tyrosine protein kinase RAD53)
- RGS2 (GTPase-activating protein RGS2)
- RHB1 (putative GTPase RHB1)
- RHO5 (Rho family GTPase RHO5)
- RSR1 (Ras family GTPase RSR1)
- RTC1 (Rtc1p)
- RTS3 (Rts3p)
- RTT107 (Rtt107p)
- SAC7 (GTPase-activating protein SAC7)
- SDP1 (mitogen-activated protein kinase tyrosine protein phosphatase SDP1)
- SEA4 (Sea4p)
- SEC13 (GTPase-activating protein SEC13)
- SEC7 (Arf family guanine nucleotide exchange factor SEC7)
- SEH1 (Seh1p)
- SIF2 (Sif2p)
- SIT4 (type 2A-related serine/threonine-protein phosphatase SIT4)
- SKM1 (putative serine/threonine protein kinase SKM1)
- SKN7 (kinase-regulated stress-responsive transcription factor SKN7)
- SLI15 (Sli15p)
- SLM4 (Slm4p)
- SLX1 (endonuclease)
- SLX4 (Slx4p)
- SLY1 (syntaxin-binding protein)
- SNT1 (Snt1p)
- SPS18 (Sps18p)
- SRV2 (adenylate cyclase-binding protein)
- SSK1 (mitogen-activated protein kinase kinase kinase SSK1)
- SST2 (GTPase-activating protein SST2)
- STE20 (mitogen-activated protein kinase kinase kinase kinase STE20)
- STE5 (Ste5p)
- SYT1 (Arf family guanine nucleotide exchange factor SYT1)
- TEL2 (Tel2p)
- TEP1 (putative phosphatidylinositol-3,4,5-trisphosphate 3-phosphatase)
- TFS1 (Tfs1p)
- TIF4631 (translation initiation factor eIF4G)
- TIP41 (Tip41p)
- TOR2 (phosphatidylinositol kinase-related protein kinase TOR2)
- TTI1 (Tti1p)
- TTI2 (Tti2p)
- VAM6 (Vam6p)
- VPS35 (retromer subunit VPS35)
- VPS501 (sorting nexin family protein)
- VPS64 (Vps64p)
- WHI2 (Whi2p)
- YAP1 (DNA-binding transcription factor YAP1)
- YBR053C (regucalcin)
- YEL1 (Arf family guanine nucleotide exchange factor YEL1)
- YLR179C (uncharacterized protein)
- YPT1 (Rab family GTPase YPT1)
- ZEO1 (Zeo1p)
